Organism: Saccharomyces cerevisiae S288C
Source: Gene Ontology annotations
Aspect: molecular function
Evidence codes: IBA biological aspect of ancestor; IDA direct assay

Genes annotated directly (2):
- HST1: enables, IBA
- SIR2: enables, IDA PMID:10693811; IBA

GO term: histone H3K14 deacetylase activity, NAD-dependent
Catalysis of the reaction: histone H3 N6-acetyl-L-lysine (position 14) + NAD+ + H2O = histone H3 L-lysine (position 14) + 2''-O-acetyl-ADP-D-ribose + nicotinamide. This reaction transfers an acetyl group attached to a lysine residue in H3K14 to NAD, producing nicotinamide.
Identifier: GO:0032041
Synonyms: NAD-dependent histone deacetylase activity (H3-K14 specific); NAD-dependent histone H3-K14 deacetylase activity; NAD-dependent histone H3K14 deacetylase activity
Parent terms: is a histone deacetylase activity, NAD-dependent; is a histone H3K deacetylase activity
